Organism: Homo sapiens
Source: Harmonizome dataset GlyGen Glycosylated Proteins
Set type: glycan
Association: protein-ligand (chemical) associations curated from protein association studies
Measurement: association by literature curation

Genes (18):
ACE2, CGA, CGB3, CSN3, IGHA1, LAMP1, LAMP2, MMP9, MUC1, MUC2, MUC4, MUC5AC, MUC5B, NBR1, PRG4, PTPRC, SELPLG, ZP3

Gene list: G64973KT
Link: https://glygen.org/glycan/G64973KT
